Organism: Rattus norvegicus
Source: Rat Genome Database disease ontology annotations
Evidence codes: ISO sequence orthology

Genes annotated directly (1):
- Tnfrsf11a (TNF receptor superfamily member 11A): ISO from CTD; ISO from OMIM; ISO from ClinVar PMID:10615125

Disease: familial expansile osteolysis
A bone remodeling disease characterized by increased bone remodeling with osteolytic lesions mainly affecting the appendicular skeleton, bone pain, pathological fractures, childhood onset of conductive hearing loss, and premature tooth loss that has material basis in heterozygous mutation in the TNFRSF11A gene on chromosome 18q21.33.
Identifier: DOID:0111542
Synonyms: EOF; FEO; HEPOD; hereditary expansile polyostotic osteolytic dysplasia; McCabe disease
Parent terms: is a autosomal dominant disease; is a Osteolysis
